# abolished protein localization to centromere central core during meiosis I

Organism: Schizosaccharomyces pombe
Source: PomBase single-locus phenotype annotations

A cell phenotype observed in the vegetative growth phase of the life cycle in which the localization of a protein to chromatin at the central core of the centromeric regions is abolished during the first meiotic nuclear division.

Genes whose perturbation gives this phenotype (1):
- bub1 (protein kinase Bub1): bub1-deltaN (partial_amino_acid_deletion, Not assayed or wild type, Chromatin immunoprecipitation experiment) PMID:19965387

Identifier: FYPO:0006457
Synonyms: abolished protein localisation to centromere central core during meiosis I; abolished protein localisation to chromatin at centromere central core during meiosis I; abolished protein localization to centromere central core during first meiotic nuclear division; abolished protein localization to chromatin at centromere central core during meiosis I; protein localization to centromere central core abolished during meiosis I; protein localization to chromatin at centromere central core abolished during meiosis I
Parent terms: is a abolished protein localization during meiotic cell cycle; is a abolished protein localization to chromatin during meiosis I; is a abnormal protein localization to centromere during meiotic cell cycle
